Organism: Homo sapiens
Source: Enrichr library Rummagene signatures
Set type: gene sets mined from supplementary tables of open-access papers
Resource: https://rummagene.com/

Labelled down (303):
ABCA6, ABCA8, ABCA9, ABCC9, ABI3BP, ACTA1, ACTC1, ACTN2, ADAMTSL1, ADGRD1, ADGRL4, ADPRHL1, AGBL1, AIF1L, AKAP6, ALOX12, ALPK3, AMOT, ANK1, ANK2, ANKRD1, ANKRD23, ANXA9, AOC3, AOX1,
APLNR, APOD, ARPP21, ASB5, ATP1A2, ATP2A1, BEST3, BIN1, C3, CA3, CACNA1S, CACNA2D1, CACNB4, CACNG1, CAND2, CAPN6, CARNS1, CASQ1, CASQ2, CAVIN2, CAVIN4, CCDC141, CCDC80, CD302, CDH5,
CEACAM1, CEACAM21, CEACAM5, CEACAM6, CEACAM7, CFB, CFH, CGNL1, CHGB, CHL1, CHRNA1, CILP, CKMT2, CLCN4, CLDN5, CLIC5, CMYA5, COL14A1, COL19A1, COL4A4, COMP, CRAT, CRCT1, CRNN, CSRP3,
CTTNBP2, CXCL12, CYP1B1, CYP3A5, CYP4B1, CYSLTR1, DCLK1, DDIT4L, DDN, DES, DLG2, DMD, DPT, DUSP26, DYNAP, EDNRB, EEF1A2, EGF, EMP1, ENO3, ENPP2, ENTREP1, EPDR1, EYA2, EYA4,
FAM107A, FAM13C, FAM3D, FAT4, FHL1, FIBIN, FILIP1, FLNC, FMO2, FREM2, GCOM1, GIMAP1, GIMAP7, GPD1, GPX3, HLF, HNMT, HOPX, HRC, HSPB6, HSPB7, ICA1, IGF1, IGSF10, IL33,
IL36A, ISM1, ITGA7, JAM2, JPH2, KLHL30, KLHL31, KLHL40, KLHL41, KPRP, KRT13, KRT2, KRT4, KRT76, KRT78, LDB3, LDOC1, LMOD2, LMOD3, LRRK2, LTF, MAL, MAN1C1, MAOB, MAPT,
MASP1, MB, MEF2C, MEOX1, MFAP5, MGP, MGST1, MLIP, MMRN1, MUC21, MUSTN1, MYBPC1, MYBPC2, MYBPH, MYF6, MYH1, MYH11, MYH2, MYH7, MYL1, MYLK3, MYO18B, MYOG, MYOM1, MYOM2,
MYOT, MYOZ3, MYPN, MYZAP, NCAM1, NDNF, NEB, NEXN, NR3C2, NRAP, OTOP3, PADI2, PAX9, PCDH10, PDE4B, PDE4DIP, PDK4, PDLIM3, PEG3, PID1, PKHD1L1, PKIA, PLAGL1, PLIN4, PODN,
POLR2M, PRELP, PREX2, PRKAA2, PRLR, PRSS27, PRUNE2, PSG1, PSG3, PSG4, PSG6, PSG7, PSG8, PSG9, PTGFR, PTGIS, PTN, PYGM, RBM24, RBMS3, RELN, RHCG, RIC3, RNF180, RORC,
RPTN, RYR1, S1PR1, SAMD5, SASH1, SCARA5, SCEL, SCN4A, SCNN1B, SELE, SELP, SFRP1, SH3BGRL2, SLC16A7, SLC27A6, SLC2A4, SLC44A3, SLC6A1, SLC7A2, SLN, SMPX, SMTNL2, SMYD1, SNED1, SORBS1,
SPARCL1, SPINK5, SPRR2A, SPRR2B, SPRR2D, SPRR2E, SPRR2F, SPRR2G, SPRR3, SPTB, SRL, SSBP2, STAC3, SYNM, SYNPO2, SYNPO2L, SYPL2, SYTL4, TACR1, TBX15, TCAP, TGFBR3, TGM3, TGM5, THBS4,
THSD7A, TLCD4, TLL1, TMEM182, TMOD1, TMOD4, TMPRSS11B, TMPRSS2, TNNC1, TNNI1, TNNI2, TNNT1, TNNT3, TNXA, TNXB, TRDN, TRIM54, TRIM6, TRMT9B, TTN, TXLNB, UNC45B, WIF1, XIRP1, XIRP2,
ZBTB16, ZFHX4, ZNF365

Gene set: PMC2824832-pone.0009317.s011.xls-Sheet1-300 Most Down-Regulated
Study: PMC2824832
